Organism: Homo sapiens
Source: Harmonizome dataset Pathway Commons Protein-Protein Interactions
Set type: interacting protein
Association: protein-protein associations from low-throughput or high-throughput protein-protein interaction data
Measurement: association by data aggregation

Genes (29):
AGT CACNA1C CACNA1D CACNA2D2 CACNB2 CACNB3 CHD8 FLNA FYN GNAI1 GNAI2 PI4K2B PRKCA PRKCB PRKCG PTP4A3 RNF19A SLC24A1 SLC24A2 SLC24A3 SLC24A4 SLC24A5 SLC8A1 SLC8A2 SLC8A3
STAMBP TMED2 UBC VCP

Set: CASR
calcium-sensing receptor. The protein encoded by this gene is a G protein-coupled receptor that is expressed in the parathyroid hormone (PTH)-producing chief cells of the parathyroid gland, and the cells lining the kidney tubule. It senses small changes in circulating calcium concentration and couples this information to intracellular signaling pathways that modify PTH secretion or renal cation handling, thus this protein plays an essential role in maintaining mineral ion homeostasis. Mutations in this gene cause familial hypocalciuric hypercalcemia, familial, isolated hypoparathyroidism, and neonatal severe primary hyperparathyroidism. [provided by RefSeq, Jul 2008] (NCBI Entrez Gene Database, 846)
Link: http://www.ncbi.nlm.nih.gov/gene/846
